Organism: Homo sapiens
Source: Human Phenotype Ontology gene annotations

Genes with this phenotype in their diseases (1):
- FGFR3 (fibroblast growth factor receptor 3): thanatophoric dysplasia type 2 (OMIM:187601, 1/5); thanatophoric dysplasia type 1 (OMIM:187600, 6/20)

Phenotype: Temporal lobe dysplasia
A developmental defect of the temporal lobe of the cerebral cortex that is characterized by prominent sulcations and radially directed gyrations.
Identifier: HP:0034222
Parent terms: is a Abnormal temporal lobe morphology
